Organism: Drosophila melanogaster
Source: GTRD 18.06
Method: at least one ChIP-seq meta-cluster of the factor in the promoter, -1000 to +100 bp from the transcription start site

Bound genes (704):
mrt Idh3g CG31808 eIF4H1 mamo snoRNA:Psi28S-3327a CG13258 lncRNA:CR44713 Eip93F tou CG12942 ftz-f1 scyl CG7789 CG17834 Rab5 mnd CG15390 pita CG18549 Reps Pdrg1 Trp1 CG17186 CG10747
CG15172 par-6 lncRNA:CR44222 CG6204 RpS19b Nepl19 CG1227 CG42663 Hpf1 CG31807 mir-4949 wech SLC22A amon RpL41 CG31886 Fer2LCH lin-52 lncRNA:CR45168 Gapdh2 pre-mod(mdg4)-W bves CG15771 Msr-110 Pex11ab
Mec2 CG1142 Elp5 pre-mod(mdg4)-AD Pif1B Orp8 Eip74EF danr bowl Nup37 Mer tRNA:Tyr-GTA-1-8 lncRNA:CR45820 Bacc pnt mgl CG3655 trol Sox14 snoRNA:Psi28S-1175b Jupiter Mtl RpS19a CG9147 CG13631
Syx4 Trmt6 Ptpmeg2 CG16972 prel lncRNA:CR32660 CG4294 Rtca CG12099 Tina-1 Fer1HCH sha Top1 dnc NaCP60E sls Sesn asRNA:CR45682 snoRNA:Or-aca5 Vps33B CG17294 Cyp6a16 lncRNA:CR45640 CG13933 colt
mRpS23 CG5910 CG7675 Best1 lncRNA:CR44285 Pex10 CG34417 CG1208 tin lncRNA:CR43287 fliI Kmn2 CG1275 LanB2 snoRNA:U49:66Db CG9921 mRpL20 nej bip1 CIA30 lncRNA:CR31044 nemy CG32369 CG13893 SP1029
emc CG11964 CG4927 CG4199 Btk Hmt4-20 Nepl20 CLIP-190 Mur2B chas lncRNA:CR44733 Tcs5 ome lncRNA:CR45306 Dsp1 Snx21 CG4593 CG1907 CG13082 Hsp27 aru lncRNA:CR45421 Aven CG17778 CG42394
fws CG3552 Rpp14a Dll Rbcn-3B CG6656 Hexo2 mRpL41 peb Toll-7 CG10660 CG2540 CG1888 Fur1 sug CG12194 Gprk2 Dp Dtwd2 salr osp tRNA:Pro-TGG-1-2 D19B Ets21C sick
RpS6 Oatp74D CG10984 dbr CHMP2B mir-4962 CG42747 Bhmt Sk2 Z600 CG17726 deltaCOP Reph dsx Ns2 grh lncRNA:CR44339 Nelf-E CG10147 Hayan GEFmeso CG31140 sdk Nup154 tRNA:Val-TAC-1-1
aph-1 Adck1 CG33947 CG1607 CG13018 CG12206 CG8320 CG13921 Gale MFS10 RapGAP1 Pal1 CadN CG11857 tun Acadvl GstE13 CG10713 Gbeta13F snoRNA:Me28S-G2173 Obp56a Chpf PNPase tal-2A Eip75B
Sarm CG7737 CG13197 Syp CG8788 CG5853 CG13955 egr CG7950 mthl5 Etfb pre-mod(mdg4)-X RpL14 mRpS2 CG8306 pre-mod(mdg4)-E CG11145 Ppcs CG2698 ITP lncRNA:CR44810 CG4598 CG8188 cic moody
Tgi Sptr sNPF Acox57D-d Rubicon CG2794 HINT1 elav spri CG13085 RpL18 CG11041 Dp1 CG13919 Galphao loco Boot asRNA:CR45928 Karl Pax CG12929 Kah Hr96 CG8036 Nadk1a
CG31145 Ip6k FBgn0265191 CG17625 pre-mod(mdg4)-AE HmgZ CG6983 Cnep1r2 l(1)G0320 CG42353 Tes Dph1 bab2 CG34038 caps CG42673 rdx Klc tal-3A RpL7 wal E(spl)m2-BFM lncRNA:CR44651 rb CG43293
oc eIF6 sea CG17982 tank CG2641 AnxB10 Sirt7 Ifrd1 lama Act5C FBgn0019643 Fsn lncRNA:CR45668 Fhos PolD2 CG9471 Fatp2 l(2)k09913 pre-mod(mdg4)-V mbl CG12895 TRAM LanA Mnat9
asRNA:CR45827 FBgn0036125 CG43658 CG10365 Pde11 vers sti CG12316 stg Atet grp org-1 lncRNA:CR44421 CG7601 ph-p CG2816 SLC5A11 CG5946 Poxm yuri lncRNA:CR44149 Gclm Lk6 mRpS31 wtrw
asRNA:CR45999 CG6565 CG5953 Piezo snoRNA:Me28S-A982a CG13204 Dh31-R CG3009 Nacalpha Obp99b ZnT63C FBgn0028336 Dpit47 Pits ds ND-ASHI RluA-1 CG43736 mRpS10 CG42488 SMC6 snoRNA:Or-aca2 CG7694 CG2258 Ssl1
RpS10b RpL31 CG12935 Fbw5 imd Rrp40 Polr2A wkd pre-mod(mdg4)-AB CAH3 Chro SsRbeta Oat alphaCOP PTPMT1 chn lncRNA:CR46006 CG4586 ASPP Ripalpha Cp190 CG31431 CG15784 Gk1 Pde8
CG13566 pnut wge CG6330 jing ReepA wrd RpS7 Pyroxd1 bbx lncRNA:CR34335 snoRNA:Psi28S-1175a CG15337 lncRNA:CR42657 snoRNA:Psi28S-2626 spz3 Cht7 daw CG3168 FBgn0265180 twz lncRNA:CR42794 Tret1-1 CR33222 lncRNA:CR46090
uncNacbeta CG5116 CG5757 l(3)L1231 asRNA:CR43257 CG2772 NK7.1 Hsdl2 CG13390 eEF1alpha1 CG9737 lncRNA:CR44051 Bdp1 CG42240 GstT1 CG9815 GstO3 CG3032 Tsp42Ej RpL24 puc FBgn0259700 CG9784 sty CG18507
Pld3 CG10413 CG7407 Syn orion CG2930 CG18622 U2af50 CG1602 CG14207 CG14100 Phf7 jbug hzg Glyp hdly mir-2491 CG5098 gro asRNA:CR46107 CG3609 alc CG14968 aay Edem1
CG7841 shep ash2 RpL36 lncRNA:CR44091 Art3 asRNA:CR43833 Stt3A CenG1A mfr PIG-G out RpS28b Gmap Gdap2 REPTOR phr6-4 Trf2 SkpA PIG-F PIG-Q brwl PAN3 fray CG44325
Vha100-2 Swt1 Argk1 SCaMC Lamtor3 CG9522 CG11309 yin Mkk4 ATPsynC RpS16 msi tRNA:Gln-TTG-2-1 tRNA:Ala-AGC-2-2 snoRNA:Me28S-A1322 CG12814 CG8420 eEF1gamma Neos Csk Eno Timp EMC6 RpS27 CG18128
lncRNA:Hsromega CG31789 CG34136 prage Cyp303a1 Lon CG42327 Gcn5 lncRNA:CR45650 Reg-5 tty jar CG1792 CG11699 bbg FBgn0086031 CG12643 Pgk snoRNA:Me28S-G3255a Cpr62Ba CG15211 Tsp5D RpL27 CG5254 Ent2
Set8 sky CG17786 Mpc1 Lpin CG32115 Arl1 CG31174 GstT3 Mon1 pre-mod(mdg4)-Y tRNA:Glu-CTC-3-1 CG10165 Ten-a asRNA:CR44367 CG34015 fw CG45544 tal-1A CG5693 CG14434 CG11737 CG8321 Mal-A5 qkr54B
SCOT Nph mtgo CG4558 CG13876 snoRNA:Psi18S-1347a larp bys tyn eIF4EHP CG2608 lncRNA:CR43716 ps tai sgg PKD Tet RpL9 mars pico elB Sfxn1-3 Hrd3 Pgm1 pre-mod(mdg4)-U
Glys RpS4 CG7632 asRNA:CR44512 CG5885 CHOp24 Klp67A POSH cag ct hid Osi24 lncRNA:CR45054 CG7668 CG3437 Gug Bulli CG17896 CG4338 Tsp66E Mybbp1A pre-mod(mdg4)-C ver sqh tRNA:Tyr-GTA-1-7
snoRNA:U49:66Da Treh CG8419 spn-A psq Mkp3 tal-AA XNP px cmb Alp12 Pif1A CG18428 asRNA:CR45868 Fmo-1 Svil MYPT-75D Ac13E CG44286 CG42613 Mtpbeta Rok CG46339 SLIRP2 SNF4Agamma
snoRNA:Psi28S-2949 CG3603 CG4743 Sqor CG5611 papi CG42637 eIF2Bbeta RpS15 CG1635 Tsp42El Acbp1 brm CG4496 Setd3 CG13501 tutl CG8034 Coq3 CG34056 Kal1 dmGlut snoRNA:Psi18S-1377a pigs CG6333
lncRNA:CR43704 ed CG17646 l(2)gd1 Icmt CG8079 Gyc76C CAP lola Cht11 asRNA:CR46145 Cbs CG13016 Uhg4 GstT4 Mhcl magu Lrt Fkbp14 E(z) Ugalt GstE12 CG8814 CG10602 CBP
GV1 scny nebu mir-4955

Factor: bsh (brain-specific homeobox)
